Organism: Homo sapiens
Source: Enrichr library Rummagene transcription factors
Set type: gene sets mined from supplementary tables of open-access papers
Resource: https://rummagene.com/

Genes (361):
ACIN1, ADNP, AHNAK, AHNAK2, AKAP8, ANAPC4, ANLN, ANP32A, ANP32CP, ANP32E, ANXA4, ANXA5, ARFGEF3, ARHGDIA, ARID4A, ARID4B, ARID5B, ASXL2, ATF4, ATRX, ATXN7, BARD1, BAZ1B, BBX, BCL7B,
BCLAF1, BEND3, BLM, BMS1, BOD1L1, BRCA2, BRD4, BRD7, BRD8, BRMS1L, CANX, CAVIN1, CBX3, CBX5, CCAR1, CCDC180, CCT5, CDK1, CEBPB, CENPB, CENPC, CFAP45, CHAF1A, CHD3, CHD4,
CHD9, CIZ1, CKB, CMBL, CRTC3, CTCF, CUX2, DAXX, DDX17, DDX21, DDX5, DDX52, DHX38, DLD, DLGAP5, DNAH5, DNAJC8, DNTTIP2, DPF2, EHMT1, ELF1, ELF2, ELOA, EME1, ERF,
ERI1, ESF1, ETAA1, EXOSC10, EXOSC9, FAM50A, FASN, FEN1, FIP1L1, FLNA, FOS, FOSL2, FOXC2, FOXM1, FOXP4, FTSJ3, GATAD2A, GATAD2B, GBP1, GBP2, GBP3, GINS2, GNL3, GPATCH4, GPKOW,
GRN, GTF2I, GTF2IRD1, GTPBP4, HMCES, HMGB1, HNRNPA0, HNRNPC, HNRNPCL1, HNRNPCL2, HNRNPCL4, HNRNPK, HNRNPM, HNRNPU, HNRNPUL1, HOMEZ, HP1BP3, HSF2, HSPA1L, HSPA8, IK, INO80E, IRF2, IRF2BP2, JUNB,
KANSL2, KIF17, KIF22, KIF23, KIF4A, KIF4B, KLF5, KMT2A, KMT2C, KMT2E, KRR1, KRT7, KRT8, LAMA2, LIN54, LMNA, LRIF1, MAP4, MAP7, MATR3, MBD1, MCM10, MCM3, MCU, MDC1,
MECOM, MEF2D, MGA, MIDEAS, MKI67, MKX, MLLT6, MNDA, MORC3, MPHOSPH10, MPHOSPH6, MSANTD4, MSH2, MSH6, MTREX, MYBL1, MYBL2, MYH7B, MYO18A, MZF1, NAB2, NBN, NCBP3, NCOA2, NCOR1,
NELFE, NFAT5, NFATC2IP, NFIL3, NIFK, NOL4L, NOLC1, NONO, NOP58, NPM1, NR3C1, NRIP1, NSD3, NSRP1, NSUN2, NUCLEOLIN, NUFIP2, NUMA1, NUP153, PARP1, PHF10, PHF12, PHF14, PHF21A, PHIP,
PIAS1, PIAS2, PML, PNN, POLD1, POLD3, POLR1G, POLR3D, POLR3E, PPIG, PRC1, PRDM11, PRDM2, PRP4K, PRPF3, PRPF6, PTBP1, PYHIN1, QSER1, RAD18, RAD50, RAD51AP1, RANBP1, RANBP2, RANGAP1,
RAVER1, RBBP6, RBBP8, RBM14, RBM14-RBM4, RBM25, RBM26, RBM28, RBM5, RBM6, RBMX, RCOR1, RFC1, RIOX2, RNASEH2B, RNF20, RNF216, RNF40, RPS6, RREB1, RRP15, RSF1, RSL1D1, RSRC2, RUVBL1,
SAFB, SAFB2, SAP30BP, SART1, SCAF11, SCML2, SETDB1, SETX, SF3A2, SF3B1, SF3B2, SIRT1, SLC39A10, SLX4, SMARCAD1, SMARCE1, SMC4, SMC5, SNIP1, SNRNP200, SON, SP100, SPART, SPATA21, SPEN,
SPINDOC, SPRTN, SRRT, SRSF1, SSB, SSRP1, STAT1, STIP1, SUMO2, SUMO3, SUPT5H, SYF2, TADA3, TARDBP, TCF12, TCF3, TCOF1, TDP1, TFPT, THOC1, THRAP3, TMPO, TOP1, TOP2A, TOP2B,
TOPORS, TP53BP1, TPR, TRAIP, TRIM24, TRIM28, TRIM33, TRPS1, TYMS, UHRF1, UIMC1, UTP11, UTP14A, UTP14C, UTP18, VPS72, VRK1, WDR33, WDR70, WIZ, XBP1, XPC, XRCC1, XRCC5, XRCC6,
ZBTB10, ZBTB2, ZBTB20, ZBTB38, ZC3H11A, ZC3H11B, ZC3H18, ZCCHC7, ZEB1, ZFC3H1, ZFP62, ZFP91, ZHX1, ZKSCAN1, ZKSCAN8, ZMAT2, ZMYM2, ZNF106, ZNF148, ZNF202, ZNF263, ZNF280C, ZNF280D, ZNF281, ZNF318,
ZNF326, ZNF335, ZNF451, ZNF462, ZNF639, ZNF644, ZNF687, ZNF800, ZNF827, ZNHIT6, ZSCAN29

Gene set: PMC4490555-ncomms8289-s8.xls-PRISM Site Overlap Matrix-Gene Names PRDM6
Study: PMC4490555
